# histone octamer slider activity

Organism: Homo sapiens
Source: Gene Ontology annotations
Aspect: molecular function
Evidence codes: IDA direct assay

A chromatin remodeler activity that slides core histone octamers along chromosomal DNA.

Genes annotated directly (2):
- SMARCA5 (SNF2 related chromatin remodeling ATPase 5): enables, IDA PMID:9836642
- RSF1 (remodeling and spacing factor 1): enables, IDA PMID:9836642

Further genes annotated to more specific terms (4):
- SMARCA1 (SNF2 related chromatin remodeling ATPase 1)
- SMARCA2 (SWI/SNF related BAF chromatin remodeling complex subunit ATPase 2)
- SMARCA4 (SWI/SNF related BAF chromatin remodeling complex subunit ATPase 4)
- SMARCAD1 (SNF2 related chromatin remodeling ATPase with DExD box 1)

Identifier: GO:0140751
Synonyms: histone octamer sliding activity
Parent terms: is a ATP-dependent chromatin remodeler activity
Child terms with annotated genes: nucleosome array spacer activity (5)
